Organism: Homo sapiens
Source: Enrichr library Data Acquisition Method Most Popular Genes
Set type: genes that appear most often in gene set libraries or data types
Resource: http://amp.pharm.mssm.edu/Enrichr

Genes (100):
- HMGN2 (high mobility group nucleosomal binding domain 2)
- TNRC6B (trinucleotide repeat containing adaptor 6B)
- BRWD1 (bromodomain and WD repeat domain containing 1)
- PPARA (peroxisome proliferator activated receptor alpha)
- KCNMA1 (potassium calcium-activated channel subfamily M alpha 1)
- MICAL3 (microtubule associated monooxygenase, calponin and LIM domain containing 3)
- KIF1B (kinesin family member 1B)
- KSR2 (kinase suppressor of ras 2)
- ONECUT2 (one cut homeobox 2)
- BTG2 (BTG anti-proliferation factor 2)
- ZNF652 (zinc finger protein 652)
- DCUN1D5 (defective in cullin neddylation 1 domain containing 5)
- GFRA1 (GDNF family receptor alpha 1)
- PDK3 (pyruvate dehydrogenase kinase 3)
- ABL2 (ABL proto-oncogene 2, non-receptor tyrosine kinase)
- POU2F1 (POU class 2 homeobox 1)
- RAB3B (RAB3B, member RAS oncogene family)
- SLC1A2 (solute carrier family 1 member 2)
- INO80D (INO80 complex subunit D)
- UBN2 (ubinuclein 2)
- ZDHHC3 (zDHHC palmitoyltransferase 3)
- SAMD12 (sterile alpha motif domain containing 12)
- NFIC (nuclear factor I C)
- LCOR (ligand dependent nuclear receptor corepressor)
- SLC24A2 (solute carrier family 24 member 2)
- ZNF704 (zinc finger protein 704)
- AGO2 (argonaute RISC catalytic component 2)
- FUT9 (fucosyltransferase 9)
- PPM1A (protein phosphatase, Mg2+/Mn2+ dependent 1A)
- HIPK2 (homeodomain interacting protein kinase 2)
- IGF1R (insulin like growth factor 1 receptor)
- PRKCA (protein kinase C alpha)
- FOXK1 (forkhead box K1)
- AAK1 (AP2 associated kinase 1)
- NTRK2 (neurotrophic receptor tyrosine kinase 2)
- ZNF460 (zinc finger protein 460)
- DISC1 (DISC1 scaffold protein)
- ATXN1 (ataxin 1)
- ZXDC (ZXD family zinc finger C)
- SOX11 (SRY-box transcription factor 11)
- SOD2 (superoxide dismutase 2)
- MECP2 (methyl-CpG binding protein 2)
- CACNA1E (calcium voltage-gated channel subunit alpha1 E)
- CDK6 (cyclin dependent kinase 6)
- ADCY1 (adenylate cyclase 1)
- LPP (LIM domain containing preferred translocation partner in lipoma)
- SOCS4 (suppressor of cytokine signaling 4)
- DOK6 (docking protein 6)
- DMD (dystrophin)
- KCNN3 (potassium calcium-activated channel subfamily N member 3)
- GPR26 (G protein-coupled receptor 26)
- CDKN1A (cyclin dependent kinase inhibitor 1A)
- PKM (pyruvate kinase M1/2)
- PLXNA4 (plexin A4)
- GRIN2A (glutamate ionotropic receptor NMDA type subunit 2A)
- PHC3 (polyhomeotic homolog 3)
- XIAP (X-linked inhibitor of apoptosis)
- PGR (progesterone receptor)
- C1orf21 (chromosome 1 open reading frame 21)
- PRLR (prolactin receptor)
- KLF12 (KLF transcription factor 12)
- CCND1 (cyclin D1)
- NUFIP2 (nuclear FMR1 interacting protein 2)
- TOR1AIP2 (torsin 1A interacting protein 2)
- DCLK1 (doublecortin like kinase 1)
- TMEM245 (transmembrane protein 245)
- PTAR1 (protein prenyltransferase alpha subunit repeat containing 1)
- TAOK1 (TAO kinase 1)
- CBX5 (chromobox 5)
- FAXC (failed axon connections homolog, metaxin like GST domain containing)
- KLHL15 (kelch like family member 15)
- AFF2 (ALF transcription elongation factor 2)
- ACVR2B (activin A receptor type 2B)
- CALN1 (calneuron 1)
- NACC1 (nucleus accumbens associated 1)
- GIGYF1 (GRB10 interacting GYF protein 1)
- CSRNP3 (cysteine and serine rich nuclear protein 3)
- PPARGC1B (PPARG coactivator 1 beta)
- NSD2 (nuclear receptor binding SET domain protein 2)
- PTPRT (protein tyrosine phosphatase receptor type T)
- ENAH (ENAH actin regulator)
- LAMP2 (lysosome associated membrane protein 2)
- TENM1 (teneurin transmembrane protein 1)
- NFIA (nuclear factor I A)
- G3BP1 (G3BP stress granule assembly factor 1)
- SESTD1 (SEC14 and spectrin domain containing 1)
- MBNL3 (muscleblind like splicing regulator 3)
- MKLN1 (muskelin 1)
- PSD3 (pleckstrin and Sec7 domain containing 3)
- SGCD (sarcoglycan delta)
- BNC2 (basonuclin zinc finger protein 2)
- QKI (QKI, KH domain containing RNA binding)
- CUX1 (cut like homeobox 1)
- NANOS1 (nanos C2HC-type zinc finger 1)
- SH3TC2 (SH3 domain and tetratricopeptide repeats 2)
- STRN (striatin)
- DLGAP2 (DLG associated protein 2)
- SLC7A5 (solute carrier family 7 member 5)
- SYNPO2 (synaptopodin 2)
- RIMKLA (ribosomal modification protein rimK like family member A)

Set: Sequence Analysis
